ammonium channel activity
Aspergillus nidulans FGSC A4, Gene Ontology annotations

Enables the energy-independent facilitated diffusion of ammonium through a transmembrane aqueous pore or channel.

Identifier: GO:0008519
Parent terms: is a channel activity
Aspect: molecular function
Evidence codes: IBA biological aspect of ancestor; IDA direct assay; IEA electronic annotation

Genes annotated directly (4):
- ANIA_01181 (ammonium permease MEP2): enables, IDA PMID:12455974; IBA; IEA
- ANIA_07463 (ammonium permease meaA): enables, IDA PMID:12455974; IBA; IEA
- ANIA_10097 (ammonium transporter): enables, IBA; IEA
- ANIA_00209 (ammonium permease mepB): enables, IBA; IEA
